Transcription factor: AEBP1 (AE binding protein 1)
Species: Homo sapiens
Database: ChEA3 tissue library, endocrine glands
Content: genes co-expressed with the factor in samples of this tissue

Co-expressed genes (300):
MGP, SERPING1, PDGFRB, C1R, C1S, TMEM176A, LUM, PLXND1, C1QTNF1, C1QTNF5, SFRP4, CTSK, PLPP1, HEYL, SFRP2, SUSD2, APLNR, UNC93B1, A2M, UNC5B, EMILIN1, AQP1, ACTA2, CLEC10A, TGFB3,
NES, CPXM2, CYGB, TNFSF12, FBLN5, TMEM204, PHYHIP, RAMP3, COL18A1, SIPA1, CD14, PCOLCE, WNT6, MFAP4, CFI, NGFR, MMRN2, GIPC3, SLC38A10, IGFBP6, MXRA8, ARAP1, COXFA4L2, NAALADL1, SPI1,
CD1C, SNX33, GGT5, SULF2, CLEC3B, ITGAM, ERG, TPSAB1, CCL17, SERPINF1, ADGRA2, SEMA3G, ADAMTSL2, NHERF2, COMP, ITGB2, CD34, STAT5B, CSF1R, GSN, CD93, APOL3, HTRA1, MXD4, COL10A1,
PCDH12, MVB12B, PALM, PPM1M, NOTCH3, SCN4B, OR51E1, STAT5A, RASD2, SOX18, MMP23B, TNFRSF1B, FPR3, TTC7A, CLEC4F, CFH, CDH5, PARP10, ADD1, OAS2, LTBP3, CD1E, HLA-E, RASSF5, DCN,
CD207, TNFSF13, ITGB4, ZNF219, FCER1A, ABTB1, HLA-DPB1, FAM167B, CTSF, VWA1, FUCA1, HCK, CCL13, ADGRF5, PTGDS, HCLS1, GIMAP6, TNS2, BGN, TPPP3, DENND2B, SLCO2A1, CD248, PECAM1, KCNA5,
TCN2, HLA-DMB, C1RL, FHL5, GRK2, PRELP, XG, A4GALT, EML3, NAPSB, FGR, CHI3L2, SELENOP, TRAV21, SH3PXD2A, GSDMD, MNDA, CXCL14, IL10RA, MEDAG, PIK3IP1, LRRC32, GRAP, HLA-DQB1, MVP,
KCNQ1, ABHD17A, PRRX1, SPARCL1, IFNGR1, HLA-DMA, SMAP2, SMARCD2, ECM2, KLF2, SLCO2B1, SH3TC1, MEGF6, SREBF1, SAMHD1, SERPINA1, NEURL1B, CASKIN2, RAMP2, UBE2QL1, KCNJ8, CCL8, BTN3A3, ADRA1B, MEOX1,
C3, COL8A2, TNFRSF1A, NOP53, OGFR, ISLR, HNRNPUL2, EHD2, LHFPL6, ZCCHC24, TIMP1, GNAO1, GIMAP1-GIMAP5, SLC35E2B, CD1A, CCR8, GIMAP8, CDC42EP5, PDK2, PDGFRA, CCDC3, EDNRB, CTBP1, PLVAP, AC012314.1,
AC012314.2, AC012314.3, AC012314.4, AC012314.5, AC012314.6, COL16A1, IGFBP7, RCN3, HCN4, ZER1, PRRX2, KIF26A, HSPG2, NOTCH1, CRYGN, HYAL2, ARHGEF15, HDAC7, TBC1D2B, DAPL1, LGALS3, FBLN2, ADAMTS2, STING1, ABHD14B,
CLDN5, TPD52L1, C11orf96, TIMP3, PODXL, HOXC10, EFHD1, FYN, PRSS2, HGF, PIK3R2, AKT1, KANK2, INHBB, UBA7, PIP5K1C, CDH22, VSTM2L, HLA-DRA, HLA-DPA1, ROBO4, BAHCC1, TAGLN, INMT, KLHL22,
CTSZ, USF2, CH25H, PEX6, AIP, TRBV20-1, PIK3R5, COLGALT2, SULF1, RASSF2, SCD5, BDH2, ARID5A, PLEKHA4, PIP4K2B, COQ8A, CTDSP2, SPRY1, RP11-1094M14.8, ITGB7, SSC5D, LRP1, ERCC5, PDE2A, MAP3K11,
GNA15, ANKRD65, ENG, CAMK1, PCDHB4, RASAL3, S100A4, FKBP8, PAMR1, CCR9, RGS5, MFSD6, PODXL2, IL1R1, DLL4, PTK2B, SSBP4, SLC22A17, PBXIP1, GLDN, GPR108, TNS1, BCL2L10, MRC1, RTP4
